Bardet-Biedl syndrome 12
Xenopus tropicalis, Alliance of Genome Resources disease annotations

A Bardet-Biedl syndrome that has material basis in homozygous or compound heterozygous mutation in the BBS12 gene on chromosome 4q27.

Identifier: DOID:0110134
Synonyms: Bardet-Biedl syndrome type 12; BBS12; BBS12-related ciliopathy; BBS12-related condition
Parent terms: is a Bardet-Biedl syndrome
Evidence codes: IEA electronic annotation

Associated genes (1):
- bbs12 (Bardet-Biedl syndrome 12): implicated via orthology, IEA based on BBS12 (Hsa)
